GO term: lamellar body membrane
Species: Gallus gallus
Database: Gene Ontology annotations
Description: The lipid bilayer surrounding a lamellar body. A lamellar body is a membrane-bounded organelle, specialized for the storage and secretion of various substances (surfactant phospholipids, glycoproteins and acid phosphates) which are arranged in the form of tightly packed, concentric, membrane sheets or lamellae. Has some similar properties to, but is distinct from, a lysosome.
Identifier: GO:0097232
Parent terms: is a secretory granule membrane; part of lamellar body
Aspect: cellular component
Evidence codes: IDA direct assay; IEA electronic annotation

Genes annotated directly (2):
- ABCA3 (ATP binding cassette subfamily A member 3): located in, IEA
- OPNP (opsin, pineal): located in, IDA (part of pinealocyte; part of pineal body) PMID:10741465
